Charcot-Marie-Tooth disease axonal type 2K
Danio rerio, Alliance of Genome Resources disease annotations

A Charcot-Marie-Tooth disease type 2 that has material basis in homozygous or compound heterozygous mutation in the GDAP1 gene on chromosome 8q.

Identifier: DOID:0110167
Synonyms: ARCMT2K; autosomal recessive axonal Charcot-Marie-Tooth disease disease type 2K; autosomal recessive axonal CMT4C4; autosomal recessive Charcot-Marie-Tooth disease with hoarseness; Charcot-Marie-Tooth disease, autosomal dominant, type 2K; Charcot-Marie-Tooth disease, axonal, autosomal recessive, Type 2K
Parent terms: is a Charcot-Marie-Tooth disease type 2; is a autosomal dominant disease; is a autosomal recessive disease
Evidence codes: IEA electronic annotation

Associated genes (3):
- gdap1 (ganglioside induced differentiation associated protein 1): implicated via orthology, IEA based on GDAP1 (Hsa), Gdap1 (Mmu)
- jph1a (junctophilin 1a): implicated via orthology, IEA based on JPH1 (Hsa)
- jph1b (junctophilin 1b): implicated via orthology, IEA based on JPH1 (Hsa)
